Seborrhea-Like Dermatitis with Psoriasiform Elements
Rattus norvegicus, Rat Genome Database disease ontology annotations

Identifier: DOID:9001638
Parent terms: is a dermatitis
Evidence codes: ISO sequence orthology

Genes annotated directly (1):
- Znf750 (zinc finger protein 750): ISO from CTD; ISO from OMIM
